Organism: Homo sapiens
Source: Enrichr library DisGeNET
Set type: genes associated with a disease
Resource: https://www.disgenet.org

Genes (49):
MRGPRX1 GPR166P GPRC6A DCT VN1R17P HSD17B6 CALR SLC38A8 CANX LYST TFF1 PLXNA2 EDNRB LRMDA AP3B1 MC1R CACNA1F LURAP1L-AS1 GPR143 MITF CTBS OCA2 AP3D1 PAX6 FZD4
FRMD7 EPG5 FAH BLOC1S3 SLC45A2 RAB27A DTNBP1 LPAR3 MRGPRX4 GPR151 HPS6 BLOC1S6 HPS5 TYR MRGPRX3 HPS4 TYRP1 IDS HPS1 PCYT1B TXNRD1 OXER1 LGR6 GPBAR1

Gene set: Albinism
